Organism: Saccharomyces cerevisiae S288C
Source: Saccharomyces Genome Database phenotype annotations

Genes whose perturbation gives this phenotype (1):
- MDL1 (ATP-binding cassette permease MDL1): overexpression, classical genetics, significant increase in the import of biliverdin relative to wt PMID:39065789

Phenotype: chemical compound accumulation: increased (biliverdin)
Parent terms: is a chemical compound accumulation: increased
